Organism: Xenopus tropicalis
Source: Gene Ontology annotations
Aspect: biological process
Evidence codes: IBA biological aspect of ancestor

Genes annotated directly (1):
- mfsd6 (major facilitator superfamily domain containing 6): involved in, IBA

GO term: antigen processing and presentation of exogenous peptide antigen via MHC class I
The process in which an antigen-presenting cell expresses a peptide antigen of exogenous origin on its cell surface in association with an MHC class I protein complex. The peptide antigen is typically, but not always, processed from a whole protein. Class I here refers to classical class I molecules.
Identifier: GO:0042590
Synonyms: antigen presentation, exogenous antigen via major histocompatibility complex class I; antigen presentation, exogenous antigen via MHC class I; exogenous peptide antigen processing and presentation via MHC class I
Parent terms: is a antigen processing and presentation of peptide antigen via MHC class I; is a antigen processing and presentation of exogenous peptide antigen
